familial atrial fibrillation
Homo sapiens, Rat Genome Database disease ontology annotations

An atrial fibrillation that has material basis in autosomal dominant inheritance of the familial atrial fibrillation (ATFB) genes.

Identifier: DOID:0050650
Synonyms: ATFB; familial atrial fibrillations
Parent terms: is a atrial fibrillation
Child terms with annotated genes: familial atrial fibrillation 1 (3); familial atrial fibrillation 3 (1); familial atrial fibrillation 4 (1); familial atrial fibrillation 6 (1); familial atrial fibrillation 7 (1); familial atrial fibrillation 9 (1); familial atrial fibrillation 10 (1); familial atrial fibrillation 11 (1); familial atrial fibrillation 12 (1); familial atrial fibrillation 13 (1); familial atrial fibrillation 14 (1); familial atrial fibrillation 15 (1); familial atrial fibrillation 18 (1); Brugada syndrome 7 (1); Familial Atrial Fibrillation 17 (1); Familial Atrial Fibrillation 8 (1)
Evidence codes: IAGP association of genotype and phenotype

Genes annotated directly (4):
- GATA5 (GATA binding protein 5): IAGP PMID:23295592
- LAMA4 (laminin subunit alpha 4): IAGP from ClinVar PMID:25741868
- MYL4 (myosin light chain 4): IAGP from ClinVar PMID:27066836
- NKX2-6 (NK2 homeobox 6): susceptibility, IAGP PMID:25319568

Further genes annotated to more specific terms (15):
- ABCC9 (ATP binding cassette subfamily C member 9)
- GJA5 (gap junction protein alpha 5)
- KCNA5 (potassium voltage-gated channel subfamily A member 5)
- KCNE2 (potassium voltage-gated channel subfamily E regulatory subunit 2)
- KCNJ2 (potassium inwardly rectifying channel subfamily J member 2)
- KCNQ1 (potassium voltage-gated channel subfamily Q member 1)
- NPPA (natriuretic peptide A)
- NUP155 (nucleoporin 155)
- PITX2 (paired like homeodomain 2)
- SCN1B (sodium voltage-gated channel beta subunit 1)
- SCN2B (sodium voltage-gated channel beta subunit 2)
- SCN3B (sodium voltage-gated channel beta subunit 3)
- SCN4B (sodium voltage-gated channel beta subunit 4)
- SCN5A (sodium voltage-gated channel alpha subunit 5)
- ZFHX3 (zinc finger homeobox 3)
